cellular response to estrogen stimulus
Xenopus tropicalis, Gene Ontology annotations

Any process that results in a change in state or activity of a cell (in terms of movement, secretion, enzyme production, gene expression, etc.) as a result of stimulus by an estrogen, C18 steroid hormones that can stimulate the development of female sexual characteristics.

Identifier: GO:0071391
Synonyms: cellular response to oestrogen stimulus
Parent terms: is a cellular response to hormone stimulus; is a response to estrogen
Aspect: biological process
Evidence codes: IBA biological aspect of ancestor

Genes annotated directly (2):
- esr1 (estrogen receptor 1): involved in, IBA
- LOC100494633: involved in, IBA
